Transcription factor: HES3 (hes family bHLH transcription factor 3)
Species: Homo sapiens
Database: ChEA3 tissue library, cervix
Content: genes co-expressed with the factor in samples of this tissue

Co-expressed genes (300):
SOX3 GPR142 ZIC3 TRIM40 AC234582.1 NTS FGF17 NLRP9 MRGPRD CTD-2545M3.6 HCG4B TTC24 CFB WFDC10B GRK1 IER3 HLA-U CP SLC5A11 HTR3A FTH1 AC005943.2 SLCO4A1 GAGE2E CGA
TEKTIP1 RP11-113K21.3 COL20A1 AL109927.1 SYDE1 RASGEF1C GOLGA6B ALX1 RP11-212D19.4 TMEM45B CKS1BP3 HHLA1 MMP23B CTD-2135J3.4 AP000593.6 IFITM5 CES1 CPNE9 CSPG5 FAM90A16 FAM90A9 TMEM86B MUC1 CAP2P1 MUC2
SLC38A8 AC234582.2 BTBD17 BANF1P2 ACTN3 CFAP141 GPR152 AC004057.1 C8orf58 RP11-756P10.1 RP5-1087E8.2 SRMS RIN1 KIAA0319 NUS1P1 GPR32 WIZ MUC13 GARIN1A RP11-599J14.2 IL33R COL4A6 NRN1 CLEC18B UROC1
SAMD1 BCAR3 MYO1G CRTC1 RP11-396M11.1 HLX LRRK1 GOLGA6A KLF5 PLIN3 RP11-494O16.3 SLC22A10 ADM SNAI1 OR8D1 SOWAHC HK2P1 MAGEA8 MATK PAQR5 FOLR1 C13orf42 RPL13AP20 RP11-927P21.8 FNDC11
CA5BP1 SLC44A3-AS1 AC010184.1 KIF21B EGLN3 PAGE2B RP11-551L14.7 SLPI PRR20C POM121C HSPD1P16 CLDN9 RP5-882O7.1 TMEM184A PLEKHA6 DLGAP3 CYP2AC1P ECEL1P3 CTD-2318O12.1 RELA TPSP2 RCOR2 EPHA8 RPL28 TMEM221
PRR14 SLC19A1 SBK3 C16orf96 FHL3 PRR20A PRR20B PRR20D PRR20E IFITM10 BRD4 PFKFB4 RP11-565P22.6 ZDHHC11 MAFK GNMT AC005154.8 PLP2 ANKRD60 OR10N1P RP11-432M8.8 RPS28P7 SLC6A3 RHOT1P1 SF3A2
RPL18A RP11-330H6.5 TNNT1 DDX43P3 GABRR2 PSAT1P3 CFAP161 PPP6R1 C11orf24 OSBP2 OR7A1P TRIM74 ABHD17C RARA ASB10 ZNF395 AC018638.1 CPNE7 RPF2P2 C1orf226 CHERP FOXC1 EPS8L3 CYP2W1 DNAJA4
UCN2 CTD-3222D19.2 PPP1R3G TPBG ODAM AC018641.7 AGPAT2 CA9 NPC1L1 IHH BORCS8-MEF2B EPN1 CTRB1 RP11-1113L8.2 HLA-K RNF224 SLC34A3 POLD1 ALG1L11P RP11-154P18.2 SPACDR FAM222A GABRP SLC39A6 HK2
SIM2 CPA1 AC006548.19 GATA2 STC2 EPAS1 SOX13 TFR2 CASP14 AC005682.6 PDE2A CICP3 IZUMO4 RAC1P2 FOXF2 CFAP144P1 AC005777.3 GPR62 CCL25 MT1CP AC006449.1 AC006449.2 UBE2S IPO4 MISP
POU3F1 FAM90A25P PGLS GRB10 CCDC154 PEX6 GPRC5A TCF3 CCDC86 ABCG1 APEX2 MEGF6 CIDEB PACSIN3 SYVN1 BHLHE40 LDLRAD3 DHX37 NOL3 LOXL2 SLC22A24 AF196972.4 OSMR AC005077.14 MTND4P9
SAMD10 HYI RPS4XP3 NCKIPSD INF2 CARD6 BAIAP3 ELK1 CDT1 CILP2 RP11-718M20.5 OPTC GTPBP3 UBASH3A SSX7 PRMT2IP OR6C76 RP11-229P13.27 CATSPERQ FBRSL1 RP11-206P5.2 RP1-47A17.1 ITIH3 ITGA5 SLC9A3
GS1-393G12.13 ARAF C8G SMCO4P1 RPL23AP42 POM121 FCHO1 UBQLN4 SEZ6L2 PRKAR1B GRB7 ASPDH NXPE2 GAA ABCC3 WFDC3 ATXN2L WASH7P PANX2 ALDOA SGTA OR6C65 GIT1 HYAL3 CAMSAP3
